Organism: Homo sapiens
Source: Human Phenotype Ontology gene annotations
Further genes annotated only to more specific terms: 374

Genes with this phenotype in their diseases (127):
- ADGRG1 (adhesion G protein-coupled receptor G1): Bilateral perisylvian polymicrogyria (ORPHA:98889, very frequent)
- AHI1 (Abelson helper integration site 1): Isolated Joubert syndrome (ORPHA:475, occasional)
- AIPL1 (AIP like 1 HSP90 co-chaperone): Leber congenital amaurosis (ORPHA:65, frequent)
- ALMS1 (ALMS1 centrosome and basal body associated protein): Leber congenital amaurosis (ORPHA:65, frequent)
- ARL13B (ARF like GTPase 13B): Isolated Joubert syndrome (ORPHA:475, occasional)
- ARL3 (ARF like GTPase 3): Isolated Joubert syndrome (ORPHA:475, occasional)
- ARMC9 (armadillo repeat containing 9): Isolated Joubert syndrome (ORPHA:475, occasional)
- B3GALNT2 (beta-1,3-N-acetylgalactosaminyltransferase 2): Walker-Warburg syndrome (ORPHA:899, very frequent)
- B4GAT1 (beta-1,4-glucuronyltransferase 1): Walker-Warburg syndrome (ORPHA:899, very frequent)
- B9D1 (B9 domain containing 1): Isolated Joubert syndrome (ORPHA:475, occasional)
- B9D2 (B9 domain containing 2): Isolated Joubert syndrome (ORPHA:475, occasional)
- CABP4 (calcium binding protein 4): Leber congenital amaurosis (ORPHA:65, frequent)
- CBY1 (chibby 1, beta catenin antagonist): Isolated Joubert syndrome (ORPHA:475, occasional)
- CC2D2A (coiled-coil and C2 domain containing 2A): Joubert syndrome with oculorenal defect (ORPHA:2318, occasional); Joubert syndrome with hepatic defect (ORPHA:1454, occasional)
- CCDC22 (CCC complex scaffolding subunit CCDC22): 3C syndrome (ORPHA:7, occasional)
- CEP104 (centrosomal protein 104): Isolated Joubert syndrome (ORPHA:475, occasional)
- CEP120 (centrosomal protein 120): Isolated Joubert syndrome (ORPHA:475, occasional)
- CEP290 (centrosomal protein 290): Leber congenital amaurosis (ORPHA:65, frequent); Joubert syndrome with oculorenal defect (ORPHA:2318, occasional)
- CEP41 (centrosomal protein 41): Isolated Joubert syndrome (ORPHA:475, occasional)
- CNTNAP2 (contactin associated protein 2): CNTNAP2-related developmental and epileptic encephalopathy (ORPHA:163681, very frequent)
- COL4A1 (collagen type IV alpha 1 chain): Walker-Warburg syndrome (ORPHA:899, very frequent)
- CPLANE1 (ciliogenesis and planar polarity effector complex subunit 1): Isolated Joubert syndrome (ORPHA:475, occasional); Orofaciodigital syndrome type 6 (ORPHA:2754, occasional)
- CPT2 (carnitine palmitoyltransferase 2): carnitine palmitoyl transferase II deficiency, neonatal form (OMIM:608836); Carnitine palmitoyl transferase II deficiency, neonatal form (ORPHA:228308, frequent)
- CRB1 (crumbs cell polarity complex component 1): Leber congenital amaurosis (ORPHA:65, frequent)
- CRPPA (CDP-L-ribitol pyrophosphorylase A): Walker-Warburg syndrome (ORPHA:899, very frequent)
- CRX (cone-rod homeobox): Leber congenital amaurosis (ORPHA:65, frequent)
- CSPP1 (centrosome and spindle pole associated protein 1): Isolated Joubert syndrome (ORPHA:475, occasional)
- DAG1 (dystroglycan 1): Walker-Warburg syndrome (ORPHA:899, very frequent)
- DHCR24 (24-dehydrocholesterol reductase): Desmosterolosis (ORPHA:35107, occasional)
- DLL1 (delta like canonical Notch ligand 1): neurodevelopmental disorder with nonspecific brain abnormalities and with or without seizures (OMIM:618709, 1/15)
- DPYSL5 (dihydropyrimidinase like 5): 3C syndrome (ORPHA:7, occasional)
- DYRK1A (dual specificity tyrosine phosphorylation regulated kinase 1A): Intellectual disability syndrome due to a DYRK1A point mutation (ORPHA:464311, very rare)
- ERMARD (ER membrane associated RNA degradation): 6q terminal deletion syndrome (ORPHA:75857, very frequent)
- FAM149B1 (family with sequence similarity 149 member B1): Orofaciodigital syndrome type 6 (ORPHA:2754, occasional)
- FGFR3 (fibroblast growth factor receptor 3): Thanatophoric dysplasia type 2 (ORPHA:93274, occasional)
- FKRP (fukutin related protein): Walker-Warburg syndrome (ORPHA:899, very frequent)
- FKTN (fukutin): Walker-Warburg syndrome (ORPHA:899, very frequent)
- FLNA (filamin A): heterotopia, periventricular, X-linked dominant (OMIM:300049)
- GDF6 (growth differentiation factor 6): Leber congenital amaurosis (ORPHA:65, frequent)
- GON7 (GON7 subunit of KEOPS complex): Galloway-Mowat syndrome (ORPHA:2065, frequent)
- GUCY2D (guanylate cyclase 2D, retinal): Leber congenital amaurosis (ORPHA:65, frequent)
- HYLS1 (HYLS1 centriolar and ciliogenesis associated): Isolated Joubert syndrome (ORPHA:475, occasional)
- IFT140 (intraflagellar transport 140): Leber congenital amaurosis (ORPHA:65, frequent)
- IFT74 (intraflagellar transport 74): Isolated Joubert syndrome (ORPHA:475, occasional)
- IMPDH1 (inosine monophosphate dehydrogenase 1): Leber congenital amaurosis (ORPHA:65, frequent)
- INPP5E (inositol polyphosphate-5-phosphatase E): Isolated Joubert syndrome (ORPHA:475, occasional); Joubert syndrome with hepatic defect (ORPHA:1454, occasional)
- IQCB1 (IQ motif containing B1): Leber congenital amaurosis (ORPHA:65, frequent)
- KATNB1 (katanin regulatory subunit B1): Lissencephaly syndrome, Norman-Roberts type (ORPHA:89844, occasional)
- KATNIP (katanin interacting protein): Isolated Joubert syndrome (ORPHA:475, occasional)
- KCNJ13 (potassium inwardly rectifying channel subfamily J member 13): Leber congenital amaurosis (ORPHA:65, frequent)
- KIAA0586 (KIAA0586): Isolated Joubert syndrome (ORPHA:475, occasional)
- KIAA0753 (KIAA0753): Isolated Joubert syndrome (ORPHA:475, occasional); Orofaciodigital syndrome type 6 (ORPHA:2754, occasional)
- KIF7 (kinesin family member 7): Orofaciodigital syndrome type 6 (ORPHA:2754, occasional)
- LAGE3 (L antigen family member 3): Galloway-Mowat syndrome (ORPHA:2065, frequent)
- LARGE1 (LARGE xylosyl- and glucuronyltransferase 1): muscular dystrophy-dystroglycanopathy type B6 (OMIM:608840, 1/1); Walker-Warburg syndrome (ORPHA:899, very frequent)
- LCA5 (lebercilin LCA5): Leber congenital amaurosis (ORPHA:65, frequent)
- LRAT (lecithin retinol acyltransferase): Leber congenital amaurosis (ORPHA:65, frequent)
- MKS1 (MKS transition zone complex subunit 1): Isolated Joubert syndrome (ORPHA:475, occasional)
- NBN (nibrin): Nijmegen breakage syndrome (ORPHA:647, occasional)
- NDE1 (nudE neurodevelopment protein 1): Lissencephaly syndrome, Norman-Roberts type (ORPHA:89844, occasional)
- NMNAT1 (nicotinamide nucleotide adenylyltransferase 1): Leber congenital amaurosis (ORPHA:65, frequent)
- NUP107 (nucleoporin 107): Galloway-Mowat syndrome (ORPHA:2065, frequent)
- NUP133 (nucleoporin 133): Galloway-Mowat syndrome (ORPHA:2065, frequent)
- OFD1 (OFD1 centriole and centriolar satellite protein): Isolated Joubert syndrome (ORPHA:475, occasional); Orofaciodigital syndrome type 6 (ORPHA:2754, occasional)
- OSGEP (O-sialoglycoprotein endopeptidase): Galloway-Mowat syndrome (ORPHA:2065, frequent)
- OTX2 (orthodenticle homeobox 2): Leber congenital amaurosis (ORPHA:65, frequent)
- PCYT1A (phosphate cytidylyltransferase 1A, choline): Leber congenital amaurosis (ORPHA:65, frequent)
- PDE6D (phosphodiesterase 6D): Isolated Joubert syndrome (ORPHA:475, occasional); Orofaciodigital syndrome type 6 (ORPHA:2754, occasional)
- PEX1 (peroxisomal biogenesis factor 1): Neonatal adrenoleukodystrophy (ORPHA:44, frequent)
- PEX10 (peroxisomal biogenesis factor 10): Neonatal adrenoleukodystrophy (ORPHA:44, frequent)
- PEX11B (peroxisomal biogenesis factor 11 beta): Neonatal adrenoleukodystrophy (ORPHA:44, frequent)
- PEX12 (peroxisomal biogenesis factor 12): Neonatal adrenoleukodystrophy (ORPHA:44, frequent)
- PEX13 (peroxisomal biogenesis factor 13): Neonatal adrenoleukodystrophy (ORPHA:44, frequent)
- PEX14 (peroxisomal biogenesis factor 14): Neonatal adrenoleukodystrophy (ORPHA:44, frequent)
- PEX16 (peroxisomal biogenesis factor 16): Neonatal adrenoleukodystrophy (ORPHA:44, frequent)
- PEX19 (peroxisomal biogenesis factor 19): Neonatal adrenoleukodystrophy (ORPHA:44, frequent)
- PEX2 (peroxisomal biogenesis factor 2): Neonatal adrenoleukodystrophy (ORPHA:44, frequent)
- PEX26 (peroxisomal biogenesis factor 26): Neonatal adrenoleukodystrophy (ORPHA:44, frequent)
- PEX3 (peroxisomal biogenesis factor 3): Neonatal adrenoleukodystrophy (ORPHA:44, frequent)
- PEX5 (peroxisomal biogenesis factor 5): Neonatal adrenoleukodystrophy (ORPHA:44, frequent)
- PEX6 (peroxisomal biogenesis factor 6): Neonatal adrenoleukodystrophy (ORPHA:44, frequent)
- PI4KA (phosphatidylinositol 4-kinase alpha): Bilateral perisylvian polymicrogyria (ORPHA:98889, very frequent)
- PIBF1 (progesterone immunomodulatory binding factor 1): Isolated Joubert syndrome (ORPHA:475, occasional)
- PLK4 (polo like kinase 4): Autosomal recessive chorioretinopathy-microcephaly syndrome (ORPHA:2518, frequent)
- POMGNT1 (protein O-linked mannose N-acetylglucosaminyltransferase 1 (beta 1,2-)): Walker-Warburg syndrome (ORPHA:899, very frequent)
- POMGNT2 (protein O-linked mannose N-acetylglucosaminyltransferase 2 (beta 1,4-)): Walker-Warburg syndrome (ORPHA:899, very frequent)
- POMK (protein O-mannose kinase): Walker-Warburg syndrome (ORPHA:899, very frequent)
- POMT1 (protein O-mannosyltransferase 1): Walker-Warburg syndrome (ORPHA:899, very frequent)
- POMT2 (protein O-mannosyltransferase 2): Walker-Warburg syndrome (ORPHA:899, very frequent)
- PRPH2 (peripherin 2): Leber congenital amaurosis (ORPHA:65, frequent)
- RD3 (RD3 regulator of GUCY2D): Leber congenital amaurosis (ORPHA:65, frequent)
- RDH12 (retinol dehydrogenase 12): Leber congenital amaurosis (ORPHA:65, frequent)
- RELN (reelin): Lissencephaly syndrome, Norman-Roberts type (ORPHA:89844, occasional)
- RPE65 (retinoid isomerohydrolase RPE65): Leber congenital amaurosis (ORPHA:65, frequent)
- RPGRIP1 (RPGR interacting protein 1): Leber congenital amaurosis (ORPHA:65, frequent)
- RPGRIP1L (RPGRIP1 like): Joubert syndrome with hepatic defect (ORPHA:1454, occasional)
- RPS6KA3 (ribosomal protein S6 kinase A3): Coffin-Lowry syndrome (ORPHA:192, occasional)
- RXYLT1 (ribitol xylosyltransferase 1): Walker-Warburg syndrome (ORPHA:899, very frequent)
- SPATA7 (spermatogenesis associated 7): Leber congenital amaurosis (ORPHA:65, frequent)
- SRPX2 (sushi repeat containing protein X-linked 2): Bilateral perisylvian polymicrogyria (ORPHA:98889, very frequent)
- SUFU (SUFU negative regulator of hedgehog signaling): Isolated Joubert syndrome (ORPHA:475, occasional)
- TCTN1 (tectonic family member 1): Isolated Joubert syndrome (ORPHA:475, occasional)
- TCTN2 (tectonic family member 2): Isolated Joubert syndrome (ORPHA:475, occasional)
- TCTN3 (tectonic family member 3): Isolated Joubert syndrome (ORPHA:475, occasional); Orofaciodigital syndrome type 6 (ORPHA:2754, occasional)
- THOC2 (THO complex subunit 2): intellectual developmental disorder, X-linked, syndromic, Kumar type (OMIM:300957, 6/32)
- TMEM138 (transmembrane protein 138): Joubert syndrome with oculorenal defect (ORPHA:2318, occasional)
- TMEM216 (transmembrane protein 216): Joubert syndrome with oculorenal defect (ORPHA:2318, occasional); Orofaciodigital syndrome type 6 (ORPHA:2754, occasional)
- TMEM218 (transmembrane protein 218): Isolated Joubert syndrome (ORPHA:475, occasional)
- TMEM231 (transmembrane protein 231): Joubert syndrome with oculorenal defect (ORPHA:2318, occasional); Orofaciodigital syndrome type 6 (ORPHA:2754, occasional)
- TMEM237 (transmembrane protein 237): Isolated Joubert syndrome (ORPHA:475, occasional); Joubert syndrome with oculorenal defect (ORPHA:2318, occasional)
- TMEM67 (transmembrane protein 67): Isolated Joubert syndrome (ORPHA:475, occasional); Joubert syndrome with hepatic defect (ORPHA:1454, occasional)
- TOGARAM1 (TOG array regulator of axonemal microtubules 1): Isolated Joubert syndrome (ORPHA:475, occasional)
- TOPORS (TOP1 binding arginine/serine rich protein, E3 ubiquitin ligase): Orofaciodigital syndrome type 6 (ORPHA:2754, occasional)
- TP53RK (TP53 regulating kinase): Galloway-Mowat syndrome (ORPHA:2065, frequent)
- TPRKB (TP53RK binding protein): Galloway-Mowat syndrome (ORPHA:2065, frequent)
- TUBB4B (tubulin beta 4B class IVb): Leber congenital amaurosis (ORPHA:65, frequent)
- TUBGCP4 (tubulin gamma complex component 4): Autosomal recessive chorioretinopathy-microcephaly syndrome (ORPHA:2518, frequent)
- TUBGCP6 (tubulin gamma complex component 6): Autosomal recessive chorioretinopathy-microcephaly syndrome (ORPHA:2518, frequent)
- TULP1 (TUB like protein 1): Leber congenital amaurosis (ORPHA:65, frequent)
- USP45 (ubiquitin specific peptidase 45): Leber congenital amaurosis (ORPHA:65, frequent)
- VPS35L (VPS35 endosomal protein sorting factor like): 3C syndrome (ORPHA:7, occasional)
- WASHC5 (WASH complex subunit 5): 3C syndrome (ORPHA:7, occasional)
- WDR4 (WDR4 tRNA N7-guanosine methyltransferase non-catalytic subunit): Galloway-Mowat syndrome (ORPHA:2065, frequent)
- WDR62 (WD repeat domain 62): microcephaly 2, primary, autosomal recessive, with or without cortical malformations (OMIM:604317)
- WDR73 (WD repeat domain 73): Galloway-Mowat syndrome (ORPHA:2065, frequent)
- YRDC (yrdC N6-threonylcarbamoyltransferase domain containing): Galloway-Mowat syndrome (ORPHA:2065, frequent)
- ZNF423 (zinc finger protein 423): Joubert syndrome with oculorenal defect (ORPHA:2318, occasional)

Genes in whose patients this phenotype was looked for and not seen (1):
- WDR73 : Galloway-Mowat syndrome 1 (OMIM:251300, 0/12)

Phenotype: Abnormality of neuronal migration
An abnormality resulting from an anomaly of neuronal migration, i.e., of the process by which neurons travel from their origin to their final position in the brain.
Identifier: HP:0002269
Synonyms: Abnormal neuronal migration; Heterotopias/abnormal migration; Migrational brain disorder; Neuronal migration disorder
Parent terms: is a Morphological central nervous system abnormality
Child terms with annotated genes: Gray matter heterotopia (134); Abnormal cortical gyration (412)
